Organism: Candida tropicalis MYA-3404
Source: Gene Ontology annotations
Aspect: biological process
Evidence codes: IEA electronic annotation

Genes annotated directly (2):
- DCP2 (decapping enzyme complex catalytic subunit): acts upstream of or within, IEA
- CTRG_02403 (uncharacterized protein): acts upstream of or within, IEA

GO term: regulation of mRNA stability involved in response to stress
Any process that modulates the propensity of mRNA molecules to degradation that is part of a change in state or activity of a cell as a result of an exogenous disturbance.
Identifier: GO:0010610
Parent terms: is a regulation of mRNA stability; part of cellular response to stress
